PRSS2
Homo sapiens, Enrichr library BioPlex 2017

Set type: proteins that physically interact with the named protein or belong to its complex
Resource: http://bioplex.hms.harvard.edu/

Genes (10):
GDF11, CIDEC, FN1, SLC35A2, TUBB3, TMEM252, HSPA5, TUBB1, GSTT1, ITGA4
